# AGGGUUG

Organism: Rattus norvegicus
Source: miEAA, miRBase Seed family mature

microRNAs (1):
rno-miR-296-3p
